Organism: Homo sapiens
Source: ENCORI (starBase) RBP targets from CLIP-seq

Bound RNAs (83):
AAMDC, AC005258.1, AC015813.2, AL035078.4, AL049650.1, ANKRD30BL, AP002990.1, CANX, CBX6, CCDC200, CCDC91, CDH1, CIRBP, CTNNA3, DDX17, DENND2B, DHFR, EEF1G, EEF2, EIF4A1, EIF4G2, ENPP1, ERCC1, FAM234B, FBXO31,
GCNT1, H1-4, H4C5, HFM1, HNRNPH1, HOOK3, IRS4, MAZ, MT-CO1, MT-CO2, MT-CO3, MT-CYB, MT-ND4, MT-ND5, MTRNR2L10, MTRNR2L12, MTRNR2L8, NCAPD2, NOP53, OAZ1, OVOL2, PDE3A, PHACTR1, PHB2, PHGDH,
PID1, PLCG2, RACK1, RCN1, RPL13A, RPL27, RPL3, RPL4, RPL5, RPL8, RPS11, RPS19, RPS2, RPS3, RPS8, RYR2, SENP3-EIF4A1, SET, SLC39A11, SLCO5A1, SMAD9, SNRNP70, SNRPB, SNX5, SRSF1,
SRSF4, THOC2, TIMP4, TMEM107, UBAC2, UBB, WDR74, YARS1

RNA-binding protein: AIFM1 (apoptosis inducing factor mitochondria associated 1)
